Organism: Caenorhabditis elegans
Source: WormEnrichr library Gene Interaction Hubs BioGRID 2018
Set type: interaction partners of the named gene

Genes (163):
adm-4, akap-17A, asb-1, atp-2, B0280.9, B0284.3, B0361.9, bar-1, C05D2.8, C27F2.10, C45G9.9, ccdc-55, cct-5, cdc-25.1, cdk-12, cfim-1, cgh-1, chk-1, cki-1, cox-5B, cpb-3, cyc-1, cye-1, daf-9, dao-3,
dcn-1, did-2, dpy-22, dpy-7, dsh-2, efn-3, egl-15, emb-30, emb-5, emb-8, eor-2, epi-1, exos-9, F26A1.1, F26A1.9, F37A8.2, F48E8.3, F54D5.5, fipr-18, fog-3, gars-1, gld-1, gldi-11, gsk-3, hach-1,
hmg-1.2, hmg-4, hmp-2, hpr-17, hsf-1, icd-1, ifg-1, ins-17, ist-1, itr-1, K04G7.1, K10D2.5, ksr-1, lab-2, lag-1, lam-2, let-502, lgc-50, lias-1, lin-29, lin-35, lron-5, lrp-1, mab-21, mcm-5,
mdt-11, mei-2, mel-11, mex-3, mlc-3, mmab-1, mml-1, mog-4, mog-5, mom-2, mrpl-16, mrps-34, mua-3, mup-4, ndus-8, nhr-9, nid-1, nifk-1, nonu-1, npp-9, nuo-4, odr-1, pal-1, pan-1, par-5,
par-6, pat-3, pcf-11, pdcd-2, pdi-1, pha-4, pnk-1, pop-1, pot-1, pph-6, prx-5, psd-1, R02F2.7, R07E5.7, R151.1, rnr-2, rpb-2, rpb-8, rpc-2, rpl-3, rpl-6, rps-14, rps-21, rpsa-1, rsks-1,
scd-2, sdz-19, sel-8, sem-5, sftb-1, sma-2, smo-1, snfc-5, sop-2, sorf-2, spd-2, sumv-1, sur-6, T04A8.7, T15B12.2, T20B12.5, T20B12.7, tbb-2, tbp-1, tbx-2, tost-1, trd-1, ucr-1, ulp-1, unc-119,
unc-40, unc-52, utp-11, vps-20, vps-28, vps-32.1, vps-4, wdr-48, wip-1, yju-2, ZC155.4, ztf-8, zyg-9

Gene list: daf-2
